microRNA set: Adamtsl1
Species: Mus musculus
Database: miEAA, miRTarBase mature

microRNAs (3):
- mmu-miR-3067-5p
- mmu-miR-3074-5p
- mmu-miR-691
